# ZNF385B (zinc finger protein 385B)

Organism: Homo sapiens
Source: ChEA3, GTEx co-expression library
Content: the 300 genes whose expression follows the factor's most closely across GTEx samples

Co-expressed genes (300):
CACNA2D2, TECTA, SCN1B, CECR2, KCNJ3, TUBA8, SHD, RBFOX1, DENND5B, EEF1A2, FNDC5, KCNK1, CACNA2D3, MICU1, ATP2B2, UBE2QL1, KCNJ12, RHOBTB2, DPF3, C3orf18, CAMK2B, RAB15, CDK16, ATP2A2, OIP5-AS1,
FGF9, NMNAT2, USP47, CLCN4, LZTS3, TMEM161B-DT, KCNT1, PDK2, ST8SIA5, PSD3, CDH15, PRKN, LINC01719, ADCY1, SLC22A31, AMIGO1, HOMER1, VWC2, PRKCE, MAPK9, WASF2, LINC02060, TTC7B, SBK2, ANK1,
KCNA1, HTR5A-AS1, DKK3, ADAM11, COXFA4, SH3GL2, GABRB2, NTM, ABCA3, VN1R1, PRKCZ, GPR158, USP22, KLC2, GOT1, ALS2, SLC12A5, NEDD4L, ABCC5, RS1, PKNOX2, SCN2B, PHF11, GPHN, MBD2,
GNAI3, PIP5K1B, DHRS7C, DIRAS2, CNKSR2, LINC02693, PAK5, TBX5, IQGAP1, NAPSA, GPR137C, ANK3, HTR5A, SNAP25, MKKS, ETV1, FXR2, ANO10, PWAR6, PEBP4, SBK3, STXBP5L, KLHL3, ILRUN, B4GALNT1,
PTPN4, KCNC1, DCUN1D2, SBK1, PPP1R3F, KCTD8, OPCML, SRRM4, ANK2, KCNJ11, KIF1B, MYL4, CACNG2, GABRD, MCM9, NDUFAF4, TMEM266, ARFIP1, RHBDL3, CDH22, CLVS2, KRTAP5-AS1, NDUFA5, PDE4DIP, CAMK4,
SYT2, PPFIA4, MPP3, SFTPD, STXBP1, AAK1, ABCG4, SLC29A2, GRM1, GRIK2, MPC2, POMGNT2, KCND2, IDI2-AS1, STX1B, SCN2A, ATPAF1, CACNB4, DGCR5, ATP2B3, PTBP1, ANKMY2, BSN, SPTBN4, HERC1,
ZBTB18, RIT2, FAM78B, RPS6KL1, RASGRF1, MMP24, CAMTA1, IQSEC2, SYNGR1, ENO2, ZYG11B, C8orf34-AS1, SPTB, PTMA, MYBPHL, GRIN2C, PDPK1, MADD, CISD1, SFTPB, ZNF579, SRRM3, AMER3, OTUD6B-AS1, BMP10,
ESRRG, TMEM108, TLCD4, FKBP3, FLRT3, PLPP7, MICAL2, BIVM, ADD2, PPM1H, MYH6, GNG12, FUT9, POLB, MDH1, SV2B, CA10, ROS1, PPP3CB, LINC01963, SFTPA1, TMEM151B, ADAM22, CALM1, SLC8A2,
SMIM13, CALN1, KCNK9, SS18, NPTX1, CDH18, PCDHGC4, CAMKK2, SLC6A7, ADAMTSL2, TRIP4, RHOA, HPCAL1, ARHGAP44, USP28, MAPT, MYL7, CPEB3, PCDHAC2, RIMKLA, SIRT4, ACVR2B, PGBD5, HSF2, RIMS1,
BCL7A, NDUFAF5, RNF112, GABRA1, ACTL6B, ATP6V1G2, NDRG3, SS18L1, NEURL1, PTPRR, CCDC177, STAU2, SEMA6C, UQCC1, MATCAP2, RPAP2, SLN, TBC1D24, NNT, SMAD2, SPHKAP, PRRT2, CAMK2D, NKIRAS1, ARHGDIA,
GDPD1, HMG20B, ZNF30, SNAP91, NDST3, CACNA1B, NREP, OSBPL5, TLE5, VDAC3, NEUROD2, ATP10D, APOO, VSX1, KCTD2, TMEM145, GFOD1, KIAA0513, SNAPC5, TP53, FAM241B, CIPC, SLC10A5, CPNE9, ACO2,
ZFYVE9, TSPYL1, ASTN2, NRXN2, MRS2, PDHX, EML3, TRIM9, GOT2, GFM1, RBFOX3, SMIM11, TBC1D10A, GPR22, CDH10, SPRYD7, PCLO, SHF, DIRAS1, SFT2D2, SYT4, SPOCK2, CIB2, TSPAN9, TMEM178A
